# 12970791-Table1

Organism: Homo sapiens
Source: Harmonizome dataset GeneSigDB Published Gene Signatures
Set type: PubMedID
Association: gene-PubMedID associations by PubMedID of publication reporting gene signature
Measurement: association by data aggregation

Genes (21):
- ANAPC5 (anaphase promoting complex subunit 5)
- ANXA1 (annexin A1)
- ATM (ATM serine/threonine kinase)
- BCCIP (BRCA2 and CDKN1A interacting protein)
- CCT5 (chaperonin containing TCP1 subunit 5)
- CCT8 (chaperonin containing TCP1 subunit 8)
- CLK4 (CDC like kinase 4)
- CRYBG1 (crystallin beta-gamma domain containing 1)
- CSRP2 (cysteine and glycine rich protein 2)
- ECT2 (epithelial cell transforming 2)
- ELF1 (E74 like ETS transcription factor 1)
- ETS2 (ETS proto-oncogene 2, transcription factor)
- FBXO8 (F-box protein 8)
- HGF (hepatocyte growth factor)
- HSPA8 (heat shock protein family A (Hsp70) member 8)
- MEF2C (myocyte enhancer factor 2C)
- RUNX1 (RUNX family transcription factor 1)
- TERF2 (telomeric repeat binding factor 2)
- TRIM5 (tripartite motif containing 5)
- UBE2G2 (ubiquitin conjugating enzyme E2 G2)
- UBE2V1 (ubiquitin conjugating enzyme E2 V1)

Study: PMID:12970791
Link: http://genesigdb.org/genesigdb/signaturedetail.jsp?signatureId=12970791-Table1
